Monocyte
Homo sapiens, miEAA, Published cell specific mature

microRNAs (27):
- hsa-miR-1249-3p
- hsa-miR-147b-3p
- hsa-miR-185-5p
- hsa-miR-21-5p
- hsa-miR-326
- hsa-miR-378a-3p
- hsa-miR-378f
- hsa-miR-378g
- hsa-miR-4477b
- hsa-miR-4635
- hsa-miR-4707-3p
- hsa-miR-4709-5p
- hsa-miR-4742-3p
- hsa-miR-4802-3p
- hsa-miR-5010-3p
- hsa-miR-511-5p
- hsa-miR-532-5p
- hsa-miR-548a-3p
- hsa-miR-548a-5p
- hsa-miR-548ai
- hsa-miR-548k
- hsa-miR-5586-5p
- hsa-miR-570-5p
- hsa-miR-660-5p
- hsa-miR-6721-5p
- hsa-miR-6738-3p
- hsa-miR-6810-3p
